# negative regulation of microtubule depolymerization (GO:0007026)

Organism: Homo sapiens
Source: miEAA, GO Annotations indirect mature

microRNAs (493):
hsa-let-7b-5p, hsa-let-7e-5p, hsa-miR-106a-3p, hsa-miR-106a-5p, hsa-miR-106b-5p, hsa-miR-1205, hsa-miR-1206, hsa-miR-122-5p, hsa-miR-1226-5p, hsa-miR-1229-5p, hsa-miR-122b-3p, hsa-miR-1236-5p, hsa-miR-1238-5p, hsa-miR-124-5p, hsa-miR-1244, hsa-miR-1245b-5p, hsa-miR-1246, hsa-miR-1249-5p, hsa-miR-1255a, hsa-miR-1255b-5p, hsa-miR-125a-3p, hsa-miR-125b-5p, hsa-miR-1262, hsa-miR-1265, hsa-miR-1266-5p,
hsa-miR-1275, hsa-miR-1277-5p, hsa-miR-128-3p, hsa-miR-1283, hsa-miR-1285-3p, hsa-miR-1289, hsa-miR-129-5p, hsa-miR-1290, hsa-miR-1291, hsa-miR-1293, hsa-miR-1295b-3p, hsa-miR-1303, hsa-miR-1307-3p, hsa-miR-130a-3p, hsa-miR-130b-3p, hsa-miR-130b-5p, hsa-miR-132-3p, hsa-miR-1321, hsa-miR-135a-5p, hsa-miR-135b-5p, hsa-miR-138-1-3p, hsa-miR-142-3p, hsa-miR-144-3p, hsa-miR-144-5p, hsa-miR-148a-3p,
hsa-miR-148a-5p, hsa-miR-148b-5p, hsa-miR-149-3p, hsa-miR-151a-5p, hsa-miR-151b, hsa-miR-155-5p, hsa-miR-15a-5p, hsa-miR-15b-5p, hsa-miR-16-5p, hsa-miR-17-5p, hsa-miR-181a-2-3p, hsa-miR-181a-5p, hsa-miR-181b-5p, hsa-miR-181c-5p, hsa-miR-181d-5p, hsa-miR-183-5p, hsa-miR-185-5p, hsa-miR-186-5p, hsa-miR-18a-5p, hsa-miR-18b-5p, hsa-miR-1909-3p, hsa-miR-190a-3p, hsa-miR-1910-3p, hsa-miR-1914-3p, hsa-miR-192-5p,
hsa-miR-193b-3p, hsa-miR-193b-5p, hsa-miR-194-3p, hsa-miR-195-5p, hsa-miR-197-3p, hsa-miR-197-5p, hsa-miR-19a-3p, hsa-miR-19b-3p, hsa-miR-200b-3p, hsa-miR-200c-3p, hsa-miR-204-5p, hsa-miR-20a-5p, hsa-miR-20b-5p, hsa-miR-21-3p, hsa-miR-21-5p, hsa-miR-210-3p, hsa-miR-211-3p, hsa-miR-211-5p, hsa-miR-215-3p, hsa-miR-215-5p, hsa-miR-216a-3p, hsa-miR-218-5p, hsa-miR-222-3p, hsa-miR-223-5p, hsa-miR-2355-5p,
hsa-miR-2392, hsa-miR-24-3p, hsa-miR-2467-5p, hsa-miR-25-3p, hsa-miR-2682-5p, hsa-miR-26b-5p, hsa-miR-27a-3p, hsa-miR-27b-3p, hsa-miR-27b-5p, hsa-miR-297, hsa-miR-299-5p, hsa-miR-29a-3p, hsa-miR-301a-3p, hsa-miR-301b-3p, hsa-miR-302a-3p, hsa-miR-302b-3p, hsa-miR-302c-3p, hsa-miR-302d-3p, hsa-miR-302e, hsa-miR-3065-3p, hsa-miR-30a-5p, hsa-miR-30b-5p, hsa-miR-30c-5p, hsa-miR-30d-5p, hsa-miR-30e-5p,
hsa-miR-3119, hsa-miR-3121-3p, hsa-miR-3124-3p, hsa-miR-3125, hsa-miR-3132, hsa-miR-3133, hsa-miR-3135b, hsa-miR-3142, hsa-miR-3144-5p, hsa-miR-3145-3p, hsa-miR-3150b-3p, hsa-miR-3162-3p, hsa-miR-3165, hsa-miR-3167, hsa-miR-3173-5p, hsa-miR-3175, hsa-miR-3177-5p, hsa-miR-3184-5p, hsa-miR-3187-5p, hsa-miR-3190-3p, hsa-miR-3191-3p, hsa-miR-3194-3p, hsa-miR-3194-5p, hsa-miR-3202, hsa-miR-320a-3p,
hsa-miR-328-3p, hsa-miR-329-3p, hsa-miR-335-5p, hsa-miR-342-3p, hsa-miR-342-5p, hsa-miR-34b-5p, hsa-miR-3609, hsa-miR-361-3p, hsa-miR-3613-3p, hsa-miR-3616-5p, hsa-miR-362-3p, hsa-miR-3620-3p, hsa-miR-363-5p, hsa-miR-3648, hsa-miR-3652, hsa-miR-3658, hsa-miR-3666, hsa-miR-3672, hsa-miR-3677-5p, hsa-miR-3679-3p, hsa-miR-3681-3p, hsa-miR-369-3p, hsa-miR-372-3p, hsa-miR-373-3p, hsa-miR-374a-5p,
hsa-miR-374b-3p, hsa-miR-374b-5p, hsa-miR-374c-3p, hsa-miR-374c-5p, hsa-miR-375-3p, hsa-miR-377-5p, hsa-miR-378a-5p, hsa-miR-383-3p, hsa-miR-3908, hsa-miR-3916, hsa-miR-3934-3p, hsa-miR-3934-5p, hsa-miR-3941, hsa-miR-3960, hsa-miR-3978, hsa-miR-411-5p, hsa-miR-423-3p, hsa-miR-423-5p, hsa-miR-424-5p, hsa-miR-425-5p, hsa-miR-4252, hsa-miR-4262, hsa-miR-4270, hsa-miR-4284, hsa-miR-4286,
hsa-miR-4287, hsa-miR-429, hsa-miR-4290, hsa-miR-4295, hsa-miR-4305, hsa-miR-4306, hsa-miR-4320, hsa-miR-4430, hsa-miR-4441, hsa-miR-4447, hsa-miR-4456, hsa-miR-4463, hsa-miR-4467, hsa-miR-4472, hsa-miR-4475, hsa-miR-4476, hsa-miR-4477b, hsa-miR-4482-3p, hsa-miR-4483, hsa-miR-449c-5p, hsa-miR-4510, hsa-miR-4511, hsa-miR-4518, hsa-miR-452-3p, hsa-miR-452-5p,
hsa-miR-4524a-5p, hsa-miR-4524b-5p, hsa-miR-4525, hsa-miR-4533, hsa-miR-454-3p, hsa-miR-4632-3p, hsa-miR-4635, hsa-miR-4638-5p, hsa-miR-4643, hsa-miR-4644, hsa-miR-4651, hsa-miR-4652-5p, hsa-miR-4654, hsa-miR-4658, hsa-miR-466, hsa-miR-4661-3p, hsa-miR-4662a-5p, hsa-miR-4664-5p, hsa-miR-4665-5p, hsa-miR-4671-3p, hsa-miR-4676-3p, hsa-miR-4677-3p, hsa-miR-4679, hsa-miR-4684-5p, hsa-miR-4685-3p,
hsa-miR-4693-5p, hsa-miR-4701-3p, hsa-miR-4701-5p, hsa-miR-4708-3p, hsa-miR-4722-5p, hsa-miR-4723-5p, hsa-miR-4728-5p, hsa-miR-4731-5p, hsa-miR-4735-3p, hsa-miR-4739, hsa-miR-4753-3p, hsa-miR-4756-5p, hsa-miR-4758-3p, hsa-miR-4758-5p, hsa-miR-4763-5p, hsa-miR-4765, hsa-miR-4766-3p, hsa-miR-4768-5p, hsa-miR-4769-5p, hsa-miR-4777-5p, hsa-miR-4779, hsa-miR-4784, hsa-miR-4789-3p, hsa-miR-4793-5p, hsa-miR-4795-5p,
hsa-miR-4796-3p, hsa-miR-483-5p, hsa-miR-490-3p, hsa-miR-490-5p, hsa-miR-491-5p, hsa-miR-497-5p, hsa-miR-5001-3p, hsa-miR-5003-5p, hsa-miR-500b-3p, hsa-miR-501-5p, hsa-miR-5010-5p, hsa-miR-5011-5p, hsa-miR-502-5p, hsa-miR-503-5p, hsa-miR-504-3p, hsa-miR-504-5p, hsa-miR-505-5p, hsa-miR-5089-5p, hsa-miR-5093, hsa-miR-511-3p, hsa-miR-512-3p, hsa-miR-515-5p, hsa-miR-5189-5p, hsa-miR-518d-5p, hsa-miR-518e-5p,
hsa-miR-518f-5p, hsa-miR-5194, hsa-miR-5196-3p, hsa-miR-5197-5p, hsa-miR-519a-3p, hsa-miR-519a-5p, hsa-miR-519b-3p, hsa-miR-519b-5p, hsa-miR-519c-3p, hsa-miR-519c-5p, hsa-miR-519d-3p, hsa-miR-519d-5p, hsa-miR-519e-5p, hsa-miR-520a-3p, hsa-miR-520a-5p, hsa-miR-520b-3p, hsa-miR-520c-3p, hsa-miR-520c-5p, hsa-miR-520d-3p, hsa-miR-520d-5p, hsa-miR-520e-3p, hsa-miR-522-5p, hsa-miR-523-5p, hsa-miR-524-5p, hsa-miR-525-5p,
hsa-miR-526a-5p, hsa-miR-526b-3p, hsa-miR-541-3p, hsa-miR-541-5p, hsa-miR-548a-3p, hsa-miR-548ac, hsa-miR-548ah-5p, hsa-miR-548ar-3p, hsa-miR-548as-3p, hsa-miR-548at-5p, hsa-miR-548av-5p, hsa-miR-548az-3p, hsa-miR-548bb-3p, hsa-miR-548d-3p, hsa-miR-548e-3p, hsa-miR-548f-3p, hsa-miR-548h-3p, hsa-miR-548k, hsa-miR-548n, hsa-miR-548p, hsa-miR-548z, hsa-miR-549a-3p, hsa-miR-552-3p, hsa-miR-5585-3p, hsa-miR-5589-5p,
hsa-miR-561-3p, hsa-miR-564, hsa-miR-567, hsa-miR-5691, hsa-miR-5692b, hsa-miR-5692c, hsa-miR-5695, hsa-miR-5698, hsa-miR-573, hsa-miR-578, hsa-miR-580-5p, hsa-miR-588, hsa-miR-590-3p, hsa-miR-603, hsa-miR-608, hsa-miR-6086, hsa-miR-612, hsa-miR-6127, hsa-miR-6129, hsa-miR-6130, hsa-miR-6132, hsa-miR-6133, hsa-miR-615-3p, hsa-miR-619-5p, hsa-miR-625-5p,
hsa-miR-637, hsa-miR-640, hsa-miR-646, hsa-miR-649, hsa-miR-6504-3p, hsa-miR-6506-5p, hsa-miR-6507-3p, hsa-miR-6511a-5p, hsa-miR-654-5p, hsa-miR-655-3p, hsa-miR-663a, hsa-miR-6721-5p, hsa-miR-6722-3p, hsa-miR-6731-5p, hsa-miR-6734-5p, hsa-miR-6736-5p, hsa-miR-6737-5p, hsa-miR-6738-5p, hsa-miR-6741-5p, hsa-miR-6745, hsa-miR-6747-3p, hsa-miR-6747-5p, hsa-miR-6751-5p, hsa-miR-6752-5p, hsa-miR-6754-5p,
hsa-miR-6755-5p, hsa-miR-6756-5p, hsa-miR-6758-5p, hsa-miR-676-5p, hsa-miR-6766-5p, hsa-miR-6768-3p, hsa-miR-6769a-5p, hsa-miR-6769b-5p, hsa-miR-6773-3p, hsa-miR-6775-3p, hsa-miR-6778-3p, hsa-miR-6785-3p, hsa-miR-6785-5p, hsa-miR-6787-3p, hsa-miR-6790-3p, hsa-miR-6790-5p, hsa-miR-6797-5p, hsa-miR-6799-3p, hsa-miR-6803-5p, hsa-miR-6805-3p, hsa-miR-6807-5p, hsa-miR-6808-5p, hsa-miR-6809-5p, hsa-miR-6810-5p, hsa-miR-6819-5p,
hsa-miR-6821-3p, hsa-miR-6832-3p, hsa-miR-6832-5p, hsa-miR-6833-3p, hsa-miR-6834-5p, hsa-miR-6835-5p, hsa-miR-6836-5p, hsa-miR-6837-3p, hsa-miR-6838-3p, hsa-miR-6838-5p, hsa-miR-6842-5p, hsa-miR-6845-3p, hsa-miR-6849-3p, hsa-miR-6851-3p, hsa-miR-6852-5p, hsa-miR-6853-3p, hsa-miR-6854-5p, hsa-miR-6856-3p, hsa-miR-6856-5p, hsa-miR-6858-3p, hsa-miR-6859-5p, hsa-miR-6860, hsa-miR-6864-3p, hsa-miR-6867-5p, hsa-miR-6870-5p,
hsa-miR-6871-3p, hsa-miR-6873-3p, hsa-miR-6874-3p, hsa-miR-6876-5p, hsa-miR-6879-3p, hsa-miR-6880-5p, hsa-miR-6883-5p, hsa-miR-6884-3p, hsa-miR-6892-5p, hsa-miR-6893-5p, hsa-miR-6894-3p, hsa-miR-7106-3p, hsa-miR-7110-5p, hsa-miR-7111-5p, hsa-miR-7151-3p, hsa-miR-7159-3p, hsa-miR-744-5p, hsa-miR-764, hsa-miR-7845-5p, hsa-miR-7851-3p, hsa-miR-7856-5p, hsa-miR-8054, hsa-miR-8055, hsa-miR-8065, hsa-miR-8071,
hsa-miR-8072, hsa-miR-8084, hsa-miR-8085, hsa-miR-8485, hsa-miR-873-5p, hsa-miR-876-5p, hsa-miR-877-3p, hsa-miR-891a-3p, hsa-miR-892c-3p, hsa-miR-892c-5p, hsa-miR-9-5p, hsa-miR-92a-2-5p, hsa-miR-92a-3p, hsa-miR-92b-5p, hsa-miR-93-5p, hsa-miR-940, hsa-miR-942-3p, hsa-miR-96-5p
